GO term: membrane repolarization during cardiac muscle cell action potential
Species: Bos taurus
Database: Gene Ontology annotations
Description: The process in which ions are transported across a membrane such that the cardiac muscle cell plasma membrane potential changes in the direction from the positive membrane potential at the peak of the action potential towards the negative resting potential.
Identifier: GO:0086013
Parent terms: is a membrane repolarization during action potential; is a cardiac muscle cell membrane repolarization; part of cardiac muscle cell action potential
Child terms with annotated genes: membrane repolarization during bundle of His cell action potential (1); membrane repolarization during SA node cell action potential (1); membrane repolarization during atrial cardiac muscle cell action potential (3); membrane repolarization during ventricular cardiac muscle cell action potential (3)
Aspect: biological process
Evidence codes: IEA electronic annotation

Genes annotated directly (3):
- KCNH2 (potassium voltage-gated channel subfamily H member 2): involved in, IEA
- KCNJ2 (potassium inwardly rectifying channel subfamily J member 2): involved in, IEA
- KCNQ1 (potassium voltage-gated channel subfamily Q member 1): involved in, IEA

Further genes annotated to more specific terms (3):
KCNA5, KCNJ5, SCN2B
